GO term: regulation of response to endoplasmic reticulum stress
Species: Xenopus tropicalis
Database: Gene Ontology annotations
Description: Any process that modulates the frequency, rate or extent of response to endoplasmic reticulum stress.
Identifier: GO:1905897
Synonyms: regulation of cellular response to endoplasmic reticulum stress; regulation of ER stress response; regulation of response to ER stress
Parent terms: is a regulation of cellular response to stress
Regulates: regulates response to endoplasmic reticulum stress
Child terms with annotated genes: regulation of endoplasmic reticulum unfolded protein response (5); regulation of endoplasmic reticulum stress-induced intrinsic apoptotic signaling pathway (5); negative regulation of response to endoplasmic reticulum stress (10); regulation of ERAD pathway (7); positive regulation of response to endoplasmic reticulum stress (6)
Aspect: biological process
Evidence codes: IBA biological aspect of ancestor

Genes annotated directly (2):
- mbtps2 (membrane bound transcription factor peptidase, site 2): involved in, IBA
- sigmar1 (sigma non-opioid intracellular receptor 1): involved in, IBA

Further genes annotated to more specific terms (15):
LOC100485206, svip, atxn3, usp14, ptpn1, rnft1, nck2, wfs1, ficd, nck1, paip2b, herpud1, tmem259, syvn1, rnft2
